establishment of protein localization to membrane
Homo sapiens, Harmonizome dataset GO Biological Process Annotations 2023

The directed movement of a protein to a specific location in a membrane. (Gene Ontology, GO_0090150)

Link: http://amigo.geneontology.org/amigo/term/GO_0090150
Set type: biological process
Association: gene-biological process associations from curated gene annotations
Measurement: association by literature curation

Genes (70):
SDCBP, VPS37D, RABGEF1, SF3B4, RDX, ZDHHC2, RTP3, RTP2, EGFR, NACA4P, MICALL1, ZDHHC20, NCF1, SYNE3, GORASP1, RAB3GAP1, FRMPD1, PIKFYVE, ATG3, RTP1, ZDHHC14, YIF1B, NACA, VPS37A, ICMT,
RAB3IP, NACA2, ZDHHC4, ZDHHC19, RFTN1, VPS37C, ZDHHC7, ZDHHC3, GORASP2, GOLGA7B, PARD3, ARL6, GRIN3B, RTP5, ZDHHC12, ZDHHC11, VPS37B, RAB3GAP2, BRAF, ZDHHC21, TAOK2, BID, SEC63, RAB11B, ZDHHC15,
RAB10, REEP1, ZDHHC9, NACAD, ZDHHC1, RAB11A, ZDHHC23, GOLGA7, ZDHHC11B, ZDHHC22, RTP4, NPC1, MYO1C, NECTIN3, AQP11, ZDHHC6, CHM, ZDHHC24, PRKCI, ZDHHC18
